SKI (SKI proto-oncogene) (part 1 of 5)
Homo sapiens, GTRD 20.06

Method: at least one ChIP-seq meta-cluster of the factor in the promoter, -1000 to +100 bp from the transcription start site

Bound genes (12252):
A1BG, A2M, AAAS, AADACP1, AADAT, AAK1, AAMDC, AAR2, AARS1, AARS2, AASS, ABAT, ABCA1, ABCA15P, ABCA17P, ABCA2, ABCA3, ABCA4, ABCA5, ABCA7, ABCB10, ABCB6, ABCB8, ABCB9, ABCC1,
ABCC10, ABCC4, ABCC6, ABCC6P2, ABCD2, ABCD3, ABCD4, ABCF1, ABCF3, ABCG1, ABCG2, ABHD11, ABHD12, ABHD13, ABHD14A, ABHD14A-ACY1, ABHD14B, ABHD15, ABHD16A, ABHD17A, ABHD17B, ABHD18, ABHD2, ABHD3, ABHD4,
ABHD5, ABHD6, ABHD8, ABI2, ABI3, ABITRAM, ABL1, ABL2, ABLIM1, ABLIM3, ABR, ABRACL, ABRAXAS2, ABT1, ABTB1, ABTB2, AC001226.1, AC002368.1, AC002456.1, AC003102.1, AC003991.1, AC004053.1, AC004069.1, AC004156.1, AC004233.1,
AC004233.2, AC004542.1, AC004771.3, AC004771.4, AC004803.1, AC004817.3, AC004825.2, AC004839.2, AC004895.1, AC004908.2, AC005224.1, AC005229.4, AC005256.1, AC005280.1, AC005288.1, AC005332.4, AC005342.1, AC005342.2, AC005379.1, AC005486.1, AC005540.1, AC005632.3, AC005696.1, AC005785.1, AC005786.2,
AC005828.4, AC005845.1, AC005920.1, AC005920.4, AC005972.1, AC005972.3, AC006111.1, AC006299.1, AC006441.3, AC006449.6, AC006483.2, AC007100.1, AC007250.1, AC007349.1, AC007463.1, AC007513.1, AC007637.1, AC007663.3, AC007780.1, AC007834.1, AC007881.2, AC007881.3, AC007950.2, AC008115.3, AC008403.3,
AC008406.3, AC008438.2, AC008443.4, AC008494.3, AC008572.1, AC008592.2, AC008608.2, AC008622.2, AC008686.1, AC008734.2, AC008735.2, AC008738.1, AC008738.2, AC008750.5, AC008763.1, AC008764.7, AC008799.2, AC008875.1, AC009063.1, AC009086.2, AC009093.4, AC009126.1, AC009127.1, AC009133.2, AC009133.3,
AC009133.4, AC009269.5, AC009495.3, AC009570.1, AC009630.2, AC009720.1, AC009812.1, AC009831.1, AC009950.1, AC009961.1, AC010198.1, AC010201.1, AC010205.1, AC010271.2, AC010319.3, AC010327.5, AC010336.1, AC010336.2, AC010504.1, AC010654.1, AC010735.2, AC010761.2, AC010761.5, AC010761.6, AC010894.3,
AC010913.1, AC010980.1, AC010997.2, AC010997.3, AC010997.5, AC011005.4, AC011445.2, AC011455.1, AC011462.2, AC011466.1, AC011498.1, AC011498.3, AC011726.3, AC011815.1, AC011840.3, AC012306.2, AC012313.9, AC012358.3, AC012368.1, AC012456.2, AC012485.1, AC012615.1, AC012615.4, AC013356.3, AC013394.1,
AC013546.1, AC013565.3, AC015795.1, AC015802.5, AC015813.1, AC015813.4, AC015819.2, AC015849.2, AC015911.2, AC015912.3, AC015917.2, AC015967.1, AC016027.1, AC016257.1, AC016405.2, AC016738.1, AC016773.1, AC016831.1, AC016876.3, AC017100.1, AC018521.2, AC018653.3, AC018926.2, AC019254.1, AC019254.2,
AC020558.1, AC020743.2, AC020743.3, AC020765.2, AC020891.2, AC020900.1, AC020910.5, AC020922.4, AC020931.1, AC020978.4, AC021016.3, AC021188.1, AC021594.1, AC021594.2, AC022098.4, AC022113.1, AC022146.2, AC022182.1, AC022509.3, AC022509.4, AC022511.1, AC022903.1, AC023790.2, AC024267.6, AC024909.1,
AC025031.4, AC025154.1, AC025262.1, AC025280.1, AC026124.2, AC026191.1, AC026202.2, AC026202.3, AC026471.1, AC026691.1, AC026726.1, AC026803.2, AC027031.2, AC027644.3, AC027682.4, AC034102.3, AC034102.6, AC044849.1, AC048341.2, AC051619.8, AC063962.1, AC063977.6, AC064801.1, AC064805.1, AC064836.3,
AC067817.2, AC067930.1, AC068025.1, AC068189.1, AC068205.2, AC068389.2, AC068418.1, AC068473.5, AC068675.1, AC068724.1, AC068831.6, AC068987.2, AC069148.1, AC073050.1, AC073263.2, AC073283.2, AC073314.1, AC073508.3, AC073610.2, AC073957.1, AC074286.1, AC076968.1, AC078789.1, AC078802.1, AC078846.1,
AC078850.2, AC078962.3, AC079171.1, AC079174.1, AC079305.1, AC079305.3, AC079336.1, AC079610.1, AC080013.5, AC080038.2, AC083843.2, AC083900.1, AC084018.1, AC084018.2, AC084036.1, AC084125.3, AC084781.2, AC084864.1, AC084871.1, AC087239.1, AC087289.2, AC087521.3, AC087623.2, AC087752.3, AC090115.1,
AC090229.1, AC090360.1, AC090527.3, AC090539.1, AC090587.2, AC090607.5, AC090630.1, AC090826.2, AC090844.2, AC091045.1, AC091053.2, AC091179.1, AC091212.1, AC091271.1, AC091564.2, AC091564.6, AC091979.2, AC092068.1, AC092117.1, AC092171.4, AC092336.1, AC092431.1, AC092720.1, AC092807.3, AC092944.1,
AC093010.2, AC093503.1, AC093627.3, AC093726.1, AC093904.1, AC096920.1, AC098614.1, AC098934.4, AC099063.1, AC099343.2, AC099524.1, AC099541.1, AC100778.3, AC100791.2, AC100793.2, AC100830.2, AC100835.1, AC103724.3, AC103925.1, AC104365.3, AC104564.2, AC104564.3, AC104662.2, AC104695.4, AC105137.2,
AC106028.2, AC106871.1, AC107884.2, AC108058.1, AC108134.2, AC109462.1, AC109597.2, AC110058.1, AC110769.2, AC111149.2, AC112219.2, AC112220.2, AC112236.2, AC112721.2, AC113189.1, AC114401.1, AC114489.1, AC114803.1, AC114956.1, AC114956.3, AC115102.1, AC116025.2, AC116036.2, AC117394.2, AC117498.1,
AC118553.1, AC119396.1, AC120024.1, AC120498.9, AC121761.2, AC123595.2, AC123768.2, AC124276.1, AC124861.1, AC125494.1, AC126696.1, AC126763.1, AC127002.2, AC127024.2, AC127459.1, AC128687.2, AC128709.1, AC129492.2, AC130343.2, AC132872.1, AC132872.2, AC133065.1, AC133550.3, AC133552.5, AC133919.1,
AC134043.2, AC134349.1, AC134682.1, AC134772.1, AC135048.3, AC135178.4, AC135782.3, AC136475.5, AC136475.7, AC137630.3, AC138123.1, AC138207.4, AC138932.2, AC139149.1, AC139530.1, AC142472.1, AC144836.1, AC145207.7, AC145285.3, AC145285.6, AC211433.2, AC211476.2, AC231533.1, AC233992.3, AC239799.1,
AC242426.2, AC242426.3, AC243547.2, AC243585.2, AC243960.3, AC244034.2, AC244453.2, AC245014.1, AC245052.1, AC254629.1, AC254633.1, ACAA1, ACACA, ACAD10, ACAD8, ACAD9, ACADM, ACADSB, ACADVL, ACAP2, ACAP3, ACAT1, ACBD3, ACBD4, ACBD5,
ACE, ACE2, ACE2-DT, ACER2, ACER3, ACHE, ACIN1, ACKR2, ACLY, ACO1, ACOD1, ACOT1, ACOT13, ACOT2, ACOT7, ACOT8, ACOX1, ACOX2, ACOX3, ACOXL, ACP1, ACP2, ACP3, ACP5, ACP6,
ACRBP, ACSF2, ACSF3, ACSL1, ACSL3, ACSL4, ACSL5, ACSL6-AS1, ACSM1, ACSM3, ACSS2, ACSS3, ACTB, ACTG1, ACTL6A, ACTN1, ACTN4, ACTR10, ACTR1B, ACTR3, ACTR5, ACTR6, ACTR8, ACVR1, ACVR2A,
ACY1, ACY3, ACYP1, ACYP2, AD000671.3, ADA, ADAM10, ADAM11, ADAM15, ADAM17, ADAM22, ADAM23, ADAM28, ADAM9, ADAMTS1, ADAMTS10, ADAMTS5, ADAMTS6, ADAMTSL4, ADAMTSL5, ADAP1, ADAP2, ADAR, ADARB1, ADARB2,
ADAT2, ADAT3, ADCK2, ADCK5, ADCY10, ADCY3, ADCY4, ADCY7, ADD3, ADD3-AS1, ADGRA2, ADGRA3, ADGRB2, ADGRE2, ADGRE3, ADGRE5, ADGRG1, ADGRG3, ADGRG5, ADGRG6, ADGRG7, ADGRL1, ADGRV1, ADH4, ADH5,
ADHFE1, ADI1, ADIPOR2, ADISSP, ADK, ADM, ADNP, ADNP-AS1, ADNP2, ADO, ADORA2A, ADORA3, ADPGK, ADPRHL1, ADPRM, ADPRS, ADRA1B, ADRA1D, ADRA2B, ADRA2C, ADRB1, ADRM1, ADSL, ADSS1, ADSS2,
AEBP2, AEN, AF111167.1, AF213884.3, AFDN, AFF1, AFF2, AFF4, AFF4-DT, AFG1L, AFG2A, AFG3L1P, AFG3L2, AFMID, AFTPH, AGA, AGAP1, AGAP2, AGAP3, AGBL3, AGBL5, AGBL5-AS1, AGFG1, AGFG2, AGGF1,
AGK, AGK-DT, AGL, AGMAT, AGO1, AGO2, AGO3, AGPAT1, AGPAT3, AGPAT4, AGPS, AGPS-DT, AGRN, AGT, AGTPBP1, AGXT, AHCTF1, AHCY, AHCYL1, AHCYL2, AHDC1, AHI1, AHI1-DT, AHNAK, AHSA2P,
AHSG, AIF1, AIFM2, AIG1, AIM2, AIMP2, AIP, AIRIM, AJUBA, AK2, AK3, AK4, AK6, AK7, AKAIN1, AKAP1, AKAP1-DT, AKAP13, AKAP17A, AKAP2, AKAP3, AKAP7, AKAP8, AKAP8L, AKAP9,
AKIP1, AKIRIN1, AKIRIN2, AKNA, AKNAD1, AKR1A1, AKR7A2, AKT1, AKT2, AKT3, AKTIP, AL008635.1, AL008718.2, AL020996.1, AL021878.2, AL022157.1, AL022313.2, AL022328.3, AL023806.1, AL023881.1, AL031432.3, AL031665.2, AL031848.2, AL033528.2, AL034428.1,
AL034548.1, AL035420.3, AL049775.2, AL049780.2, AL049796.1, AL049874.3, AL050320.1, AL050403.2, AL109614.1, AL109945.1, AL109976.1, AL110503.1, AL117332.1, AL117335.1, AL117378.2, AL118558.3, AL121845.4, AL121890.3, AL121906.1, AL121944.1, AL122008.1, AL132711.1, AL133299.1, AL133343.1, AL133396.2,
AL133551.1, AL135818.1, AL136301.1, AL136368.1, AL136982.7, AL137009.1, AL137060.3, AL137802.2, AL137856.1, AL138762.1, AL138831.1, AL138831.2, AL139286.2, AL139384.2, AL139412.1, AL157813.1, AL157888.1, AL158832.1, AL160290.1, AL160291.1, AL160313.1, AL161421.1, AL161640.1, AL161668.1, AL161668.4,
AL161669.1, AL161729.1, AL161756.1, AL161772.1, AL161937.1, AL161938.1, AL162231.2, AL162258.2, AL162311.3, AL162386.2, AL162424.1, AL162497.1, AL162595.2, AL163953.1, AL353622.2, AL353708.1, AL353708.3, AL353771.1, AL353801.3, AL354707.1, AL354811.1, AL354892.1, AL355001.2, AL355075.3, AL355297.2,
AL355303.1, AL355310.3, AL355483.3, AL355490.2, AL356017.1, AL356309.1, AL356310.1, AL356414.1, AL356488.2, AL356859.1, AL357033.3, AL357078.1, AL357314.1, AL358115.1, AL358473.1, AL358613.2, AL358933.1, AL359182.1, AL359397.1, AL359710.1, AL359711.2, AL359880.1, AL359979.1, AL360012.1, AL365295.1,
AL365356.4, AL392046.1, AL442128.2, AL445645.1, AL450344.3, AL450468.1, AL450468.2, AL451085.1, AL512506.1, AL512625.2, AL513122.2, AL513165.1, AL513211.1, AL513314.1, AL513320.1, AL583722.2, AL589990.1, AL590787.1, AL591222.1, AL591845.1, AL592071.1, AL596094.1, AL606491.1, AL627171.1, AL645608.1,
AL645608.8, AL645924.1, AL645939.4, AL662844.4, AL669970.2, AL691403.2, AL691482.3, AL731577.2, AL807740.1, AL807757.2, ALAD, ALAS1, ALCAM, ALDH1A2, ALDH1A3-AS1, ALDH1L1, ALDH1L2, ALDH3A1, ALDH3A2, ALDH3B1, ALDH5A1, ALDH7A1, ALDOA, ALG1, ALG10,
ALG10B, ALG11, ALG14, ALG2, ALG3, ALG5, ALG8, ALG9, ALKBH2, ALKBH3, ALKBH3-AS1, ALKBH4, ALKBH5, ALKBH7, ALMS1, ALOX12, ALOX12B, ALOX5AP, ALPK1, ALPK2, ALPL, ALYREF, AMBP, AMBRA1, AMD1,
AMDHD1, AMDHD2, AMFR, AMIGO2, AMMECR1L, AMN, AMN1, AMN1-AS1, AMOTL1, AMPD2, AMPD3, AMZ2, AMZ2P1, ANAPC11, ANAPC13, ANAPC15, ANAPC16, ANAPC2, ANAPC4, ANAPC5, ANG, ANGEL1, ANGEL2, ANGPTL6, ANGPTL8,
ANK2, ANKAR, ANKH, ANKIB1, ANKLE2, ANKMY1, ANKMY2, ANKRD1, ANKRD10, ANKRD11, ANKRD12, ANKRD13A, ANKRD13B, ANKRD13D, ANKRD17, ANKRD17-DT, ANKRD2, ANKRD20A5P, ANKRD22, ANKRD23, ANKRD24, ANKRD28, ANKRD31, ANKRD36, ANKRD36B,
ANKRD37, ANKRD39, ANKRD40, ANKRD42, ANKRD42-DT, ANKRD44, ANKRD46, ANKRD50, ANKRD52, ANKRD53, ANKRD54, ANKRD55, ANKRD6, ANKRD63, ANKS1A, ANKS1B, ANKS3, ANKS4B, ANKS6, ANKZF1, ANLN, ANO10, ANO3, ANO6, ANO8,
ANP32A, ANP32B, ANP32E, ANPEP, ANTKMT, ANTXR1, ANXA2, ANXA2R, ANXA4, ANXA5, ANXA6, ANXA7, ANXA9, AOAH, AOC1, AOPEP, AOX2P, AP000347.2, AP000350.5, AP000547.3, AP000640.1, AP000692.2, AP000769.2, AP000781.1, AP000894.4,
AP000936.1, AP000944.1, AP001062.2, AP001099.1, AP001107.2, AP001107.3, AP001107.5, AP001160.3, AP001178.1, AP001180.2, AP001189.5, AP001267.2, AP001267.4, AP001269.4, AP001363.2, AP001412.1, AP001432.1, AP001437.1, AP001972.4, AP002358.1, AP002478.2, AP003064.2, AP003068.1, AP003119.1, AP003119.3,
AP003306.1, AP003354.2, AP003419.2, AP003419.3, AP003476.1, AP004609.3, AP005137.2, AP005273.1, AP005329.3, AP006621.1, AP1B1, AP1G1, AP1M1, AP1M2, AP1S1, AP1S3, AP2A1, AP2A2, AP2B1, AP2M1, AP2S1, AP3B1, AP3B2, AP3D1, AP3M1,
AP3M2, AP3S2, AP4B1, AP4E1, AP4M1, AP5B1, AP5M1, AP5S1, AP5Z1, APBA3, APBB1, APBB1IP, APBB2, APC2, APELA, APH1B, API5, APIP, APLF, APLP1, APLP2, APMAP, APOA1, APOA5, APOB,
APOBEC3B, APOBEC3D, APOBEC3G, APOBEC3H, APOBR, APOC2, APOC3, APOE, APOL2, APOL6, APOLD1, APOM, APOO, APOOL, APP, APP-DT, APPBP2, APPL1, APPL2, APTR, APTX, AQP3, AQP6, ARAP1, ARAP2,
ARAP2-AS1, ARAP3, ARB2A, AREL1, ARF1, ARF3, ARF4, ARF5, ARF6, ARFGAP1, ARFGAP2, ARFGEF1, ARFGEF1-DT, ARFGEF2, ARFGEF3, ARFIP1, ARFIP2, ARFRP1, ARHGAP1, ARHGAP10, ARHGAP11A, ARHGAP11B-DT, ARHGAP15, ARHGAP17, ARHGAP18,
ARHGAP22, ARHGAP24, ARHGAP25, ARHGAP26, ARHGAP27, ARHGAP27P1-BPTFP1-KPNA2P3, ARHGAP29-AS1, ARHGAP30, ARHGAP31-AS1, ARHGAP32, ARHGAP33, ARHGAP4, ARHGAP40, ARHGAP42, ARHGAP44, ARHGAP45, ARHGAP5, ARHGAP9, ARHGDIA, ARHGDIB, ARHGEF1, ARHGEF11, ARHGEF16, ARHGEF17, ARHGEF19,
ARHGEF2, ARHGEF2-AS1, ARHGEF2-AS2, ARHGEF26, ARHGEF26-AS1, ARHGEF37, ARHGEF39, ARHGEF40, ARHGEF6, ARHGEF7, ARID1A, ARID1B, ARID2, ARID3B, ARID4A, ARID4B, ARID5A, ARID5B, ARIH1, ARIH2, ARIH2OS, ARK2C, ARK2N, ARL1, ARL11,
ARL14EP, ARL14EPL, ARL15, ARL16, ARL2, ARL2-SNX15, ARL2BP, ARL3, ARL4A, ARL4D, ARL5A, ARL5C, ARL6IP1, ARL6IP4, ARL6IP5, ARL8A, ARL8B, ARMC1, ARMC10, ARMC2, ARMC5, ARMC6, ARMC7, ARMC8, ARMC9,
ARMCX5, ARMCX5-GPRASP2, ARMH1, ARMH3, ARMH4, ARNT, ARPC2, ARPC3, ARPC4, ARPC4-TTLL3, ARPC5, ARPC5L, ARPP19, ARPP21, ARRB1, ARRB2, ARRDC1, ARRDC1-AS1, ARRDC2, ARRDC3, ARRDC3-AS1, ARSA, ARSB, ARSD, ARSF,
ARSG, ARSL, ASAH1, ASAH2B, ASAP2, ASB1, ASB16-AS1, ASB2, ASB6, ASB9, ASCC1, ASCC2, ASCC3, ASF1A, ASF1B, ASGR1, ASGR2, ASH1L, ASH2L, ASIC1, ASIC4, ASL, ASNS, ASNSD1, ASPHD1,
ASPNAT, ASPSCR1, ASS1, ASTE1, ASXL1, ASXL2, ATAD1, ATAD2, ATAD2B, ATAD3A, ATAD3B, ATAD5, ATAT1, ATE1, ATF1, ATF2, ATF3, ATF4, ATF5, ATF6, ATF6-DT, ATF6B, ATF7, ATF7-NPFF, ATF7IP,
ATF7IP2, ATG10, ATG101, ATG13, ATG14, ATG16L1, ATG16L2, ATG3, ATG4B, ATG4C, ATG4D, ATG5, ATG7, ATG9A, ATIC, ATL1, ATL2, ATL3, ATM, ATMIN, ATN1, ATOH8, ATOSA, ATOSB, ATOX1,
ATP10D, ATP11A, ATP11B, ATP13A2, ATP13A3, ATP13A4, ATP1A1, ATP1A1-AS1, ATP1A4, ATP1B1, ATP1B3, ATP23, ATP2A3, ATP2B1, ATP2B4, ATP2C1, ATP5F1A, ATP5F1B, ATP5F1D, ATP5F1E, ATP5MC2, ATP5MC3, ATP5ME, ATP5MJ, ATP5MK,
ATP5PD, ATP5PF, ATP6AP1, ATP6AP1-DT, ATP6V0A1, ATP6V0A2, ATP6V0B, ATP6V0CP3, ATP6V0D1, ATP6V0D1-DT, ATP6V0E1, ATP6V1A, ATP6V1B1-AS1, ATP6V1B2, ATP6V1C1, ATP6V1E1, ATP6V1E2, ATP6V1G2, ATP6V1G2-DDX39B, ATP6V1H, ATP7A, ATP7B, ATP8A1, ATP8B1-AS1, ATP8B2,
ATP8B3, ATP8B4, ATP9A, ATP9B, ATPAF1, ATPAF2, ATPSCKMT, ATR, ATRN, ATRX, ATXN1, ATXN10, ATXN1L, ATXN2, ATXN2-AS, ATXN2L, ATXN3, ATXN7, ATXN7L1, ATXN7L2, ATXN7L3, ATXN7L3-AS1, ATXN7L3B, AUH, AUNIP,
AURKA, AURKAIP1, AURKB, AUTS2, AVEN, AVIL, AVL9, AVPI1, AVPR1B, AVPR1B-DT, AXIN1, AXIN2, AXL, AZGP1, AZI2, AZIN1, AZU1, B2M, B3GALNT2, B3GALT4, B3GALT6, B3GALT9, B3GAT3, B3GLCT, B3GNT2,
B3GNT5, B3GNT8, B4GALNT1, B4GALT1, B4GALT1-AS1, B4GALT2, B4GALT3, B4GALT4, B4GALT5, B4GALT6, B4GALT7, B4GAT1, B4GAT1-DT, B9D1, BAALC, BABAM2, BACC1, BACE1, BACH2, BAG2, BAG3, BAG5, BAG6, BAHCC1, BAIAP2,
BAIAP2-DT, BAIAP2L1, BAK1, BAMBI, BANF1, BANK1, BAP1, BARD1, BARHL1, BASP1, BASP1-AS1, BATF2, BATF3, BAX, BAZ1A, BAZ1A-AS1, BAZ1B, BAZ2A, BAZ2B, BBC3, BBIP1, BBLN, BBOF1, BBOX1, BBS1,
BBS10, BBS12, BBS4, BBS5, BBS7, BBS7-DT, BBX, BCAM, BCAN-AS2, BCAP29, BCAR1, BCAR3, BCAS4, BCAT1, BCAT2, BCDIN3D, BCDIN3D-AS1, BCKDHA, BCKDHB, BCKDK, BCL10, BCL11A, BCL11B, BCL2, BCL2A1,
BCL2L1, BCL2L11, BCL2L13, BCL2L2, BCL2L2-PABPN1, BCL3, BCL6, BCL6B, BCL7A, BCL7B, BCL9, BCL9L, BCOR, BCORL1, BCR, BCRP8, BCS1L, BDH1, BDH2, BDNF, BDNF-AS, BECN1, BEGAIN, BEND3, BEND6,
BEST1, BEST3, BEX1, BFAR, BFSP1, BHLHA15, BHLHE40, BHLHE40-AS1, BHLHE41, BICD1, BICD2, BICDL1, BICRA, BICRA-AS2, BICRAL, BID, BIN1, BIN2, BIN3, BIRC2, BIRC3, BIRC5, BISPR, BIVM, BLACE,
BLCAP, BLM, BLMH, BLOC1S1, BLOC1S2, BLOC1S4, BLOC1S6, BLTP3A, BLTP3B-DT, BMAL1, BMAL2, BMERB1, BMF, BMI1, BMP1, BMP2K, BMP2K-DT, BMP8B, BMPR1B, BMPR2, BMS1, BMS1P1, BMS1P4, BMS1P4-AGAP5, BNC2,
BNIP1, BNIP2, BNIP3L, BOD1, BOD1L1, BOLA1, BOLA3, BOLA3-DT, BORA, BORCS5, BORCS7, BORCS8, BPHL, BPI, BPIFB2, BPNT2, BPTF, BRAF, BRAP, BRAT1, BRCA2, BRCC3, BRD1, BRD10, BRD2,
BRD3, BRD3OS, BRD4, BRD7, BRD9, BRF1, BRF2, BRI3, BRI3BP, BRIP1, BRIX1, BRME1, BRMS1, BRPF1, BRPF3, BRWD1, BRWD3, BSCL2, BSG, BSN, BSN-DT, BST1, BST2, BTAF1, BTBD1,
BTBD10, BTBD19, BTBD2, BTBD3, BTBD7, BTC, BTF3L4, BTG1, BTG2, BTG2-DT, BTG3, BTK, BTN2A2, BTNL12P, BUD13, BUD13-DT, BUD23, BUD31, BX284668.6, BYSL, BZW1, BZW2, C10orf143, C10orf55, C10orf88,
C10orf95-AS1, C11orf21, C11orf24, C11orf52, C11orf68, C11orf71, C11orf96, C11orf97, C12orf57, C12orf75, C12orf76, C14orf93, C15orf40, C15orf61, C15orf62, C16orf46, C16orf54, C16orf95, C17orf113, C17orf58, C17orf75, C18orf32, C18orf54, C19orf12, C19orf25,
C19orf38, C19orf47, C19orf48P, C19orf53, C1D, C1GALT1C1, C1orf105, C1orf122, C1orf159, C1orf162, C1orf174, C1orf21, C1orf21-DT, C1orf220, C1orf35, C1orf52, C1orf53, C1orf74, C1QBP, C1QL1, C1QL4, C1QTNF4, C1QTNF6, C1R, C1RL,
C1RL-AS1, C2, C20orf203, C20orf96, C21orf91, C22orf46P, C2CD2, C2CD2L, C2CD5, C2orf42, C2orf68, C2orf69, C2orf72, C2orf76, C2orf92, C3, C3AR1, C3orf38, C3orf52, C3orf80, C3orf86P, C4BPB, C4orf33, C4orf36, C4orf46,
C5AR1, C5AR2, C5orf24, C5orf34, C6orf47, C6orf62, C6orf89, C7orf25, C8B, C8G, C8orf33, C8orf44, C9orf163, C9orf40, C9orf43, C9orf72, C9orf78, C9orf85, CA2, CA5A, CAAP1, CAB39, CAB39L, CABIN1, CABLES1,
CABLES2, CACFD1, CACNA1D, CACNA2D4, CACNB1, CACNB3, CACUL1, CACYBP, CAD, CADM1, CADM2, CAGE1, CALB2, CALCOCO2, CALM1, CALM2, CALM3, CALR, CAMK1D, CAMK2D, CAMK2G, CAMK2N2, CAMKK2, CAMKMT, CAMP,
CAMSAP1, CAMSAP2, CAMSAP3, CAMTA1, CAMTA2, CAND1, CANX, CAP1, CAP2, CAPG, CAPN10, CAPN14, CAPN15, CAPN5, CAPN7, CAPNS1, CAPRIN1, CAPRIN2, CAPS2, CAPZA1, CAPZA2, CAPZB, CARD10, CARD19, CARD8,
CARD9, CARF, CARHSP1, CARHSP1-DT, CARM1, CARMIL1, CARMIL2, CARNMT1, CARS1, CARS2, CASC11, CASC3, CASD1, CASK, CASKIN1, CASKIN2, CASP1, CASP10, CASP2, CASP3, CASP4, CASP6, CASP7, CASP8, CASP9,
CASS4, CAST, CASTOR1, CASTOR2, CASZ1, CAT, CATIP, CATIP-AS1, CATSPER1, CATSPER2P1, CATSPERD, CATSPERG, CATSPERQ, CBFA2T2, CBFA2T3, CBFB, CBL, CBLL1, CBLN3, CBR4, CBX1, CBX2, CBX3, CBX3P2, CBX4,
CBX5, CBX7, CBX8, CC2D1A, CCAR2, CCDC102A, CCDC102B, CCDC106, CCDC107, CCDC110, CCDC117, CCDC12, CCDC121, CCDC122, CCDC124, CCDC125, CCDC13, CCDC134, CCDC137, CCDC137P1, CCDC138, CCDC14, CCDC148, CCDC149, CCDC15,
CCDC157, CCDC159, CCDC169, CCDC169-SOHLH2, CCDC18, CCDC192, CCDC22, CCDC24, CCDC28A, CCDC28A-AS1, CCDC3, CCDC30, CCDC34, CCDC38, CCDC42, CCDC43, CCDC47, CCDC51, CCDC57, CCDC59, CCDC6, CCDC62, CCDC66, CCDC68, CCDC69,
CCDC7, CCDC71, CCDC71L, CCDC74A, CCDC74B, CCDC77, CCDC78, CCDC83, CCDC85C, CCDC86, CCDC88A, CCDC88B, CCDC88C, CCDC88C-DT, CCDC9, CCDC92, CCDC92B, CCDC93, CCDC97, CCDC9B, CCL15, CCL16, CCL20, CCL22, CCL24,
CCL3, CCL3L3, CCL4, CCL4L2, CCL5, CCM2, CCN1, CCN2, CCNA1, CCNB2, CCNB3, CCNC, CCND1, CCND2, CCND3, CCNDBP1, CCNE1, CCNG2, CCNH, CCNI, CCNJ, CCNJL, CCNK, CCNL1, CCNL2,
CCNT2, CCP110, CCPG1, CCR2, CCR3, CCR7, CCS, CCSAP, CCSER1, CCSER2, CCT4, CCT5, CCT6B, CCT6P1, CCT6P3, CCT7, CCZ1, CCZ1B, CCZ1P1, CD151, CD163, CD164, CD244, CD248, CD274,
CD2BP2, CD300A, CD300LB, CD300LD, CD300LF, CD300LG, CD33, CD4, CD44, CD47, CD48, CD53, CD55, CD58, CD63, CD63-AS1, CD68, CD69, CD72, CD82, CD83, CD86, CD8A, CD99P1, CDADC1,
CDC14A, CDC14B, CDC16, CDC20B, CDC25B, CDC25C, CDC37, CDC37L1, CDC37L1-DT, CDC42, CDC42BPA, CDC42BPG, CDC42EP3, CDC42EP4, CDC42SE1, CDC42SE2, CDC45, CDC50A, CDC6, CDC7, CDC73, CDCA2, CDCA4, CDCA5, CDCA7,
CDCA7L, CDCP2, CDH13-AS2, CDH24, CDH26, CDHR2, CDHR3, CDHR5, CDIP1, CDIPT, CDIPTOSP, CDK11A, CDK11B, CDK12, CDK13, CDK14, CDK17, CDK19, CDK2AP1, CDK3, CDK4, CDK5, CDK5RAP1, CDK5RAP2, CDK5RAP3,
CDK6, CDK6-AS1, CDK7, CDK9, CDKAL1, CDKL1, CDKL3, CDKN1B, CDKN2A, CDKN2AIP, CDKN2B, CDKN2C, CDKN2D, CDON, CDR2, CDR2-DT, CDRT15P3, CDS2, CDT1, CDV3, CDX2, CDYL, CDYL-AS1, CDYL2, CEACAM1,
CEACAM16-AS1, CEACAM3, CEACAM7, CEBPA, CEBPA-DT, CEBPB, CEBPB-AS1, CEBPD, CEBPE, CEBPG, CECR2, CELA2B, CELF1, CELF2, CELF5, CELSR1, CELSR2, CELSR3, CEMIP, CEMIP2, CENPB, CENPBD1P, CENPC, CENPF, CENPM,
CENPN, CENPO, CENPP, CENPQ, CENPS, CENPS-CORT, CENPT, CENPU, CENPV, CENPW, CENPX, CEP104, CEP112, CEP120, CEP126, CEP135, CEP162, CEP164, CEP170, CEP192, CEP250, CEP350, CEP41, CEP43, CEP57,
CEP57L1, CEP63, CEP70, CEP76, CEP78, CEP85, CEP89, CEP95, CEPT1, CERCAM, CERS2, CERS4, CERS5, CES2, CES3, CETN2, CETN3, CFAP119, CFAP157, CFAP184, CFAP20, CFAP206, CFAP210, CFAP251, CFAP263,
CFAP276, CFAP36, CFAP410, CFAP418-AS1, CFAP52, CFAP53, CFAP54, CFAP57, CFAP58, CFAP58-DT, CFAP65-AS1, CFAP68, CFAP73, CFAP74, CFAP90, CFAP97, CFAP97D1, CFAP99, CFB, CFD, CFDP1, CFH, CFL1, CFL1P1, CFL2,
CFLAR, CFLAR-AS1, CFP, CGAS, CGB7, CGGBP1, CGN, CGRRF1, CHAC1, CHAF1A, CHAMP1, CHCHD1, CHCHD10, CHCHD2P1, CHCHD5, CHCHD6, CHCHD7, CHCT1, CHD1, CHD1L, CHD2, CHD3, CHD4, CHD6, CHD7,
CHD8, CHD9, CHEK1, CHEK2, CHFR, CHGB, CHI3L1, CHIC2, CHID1, CHILL1, CHIT1, CHKA, CHLSN, CHML, CHMP1B, CHMP2A, CHMP2B, CHMP4B, CHMP5, CHMP6, CHN1, CHN2, CHP1, CHPF, CHPF2,
CHPT1, CHRM3, CHRM3-AS2, CHRNA5, CHRNA6, CHST11, CHST12, CHST13, CHST15, CHST2, CHSY1, CHTF8, CHTOP, CIAO2A, CIAO3, CIAPIN1, CIB1, CIB2, CIC, CIDEB, CIDECP1, CIITA, CILK1, CILP, CIMAP1B,
CIMIP2C, CIMIP5, CINP, CIP2A, CIPC, CIRBP, CIROZ, CISD1, CISD2, CISD3, CISH, CISTR, CIT, CITED1, CITED2, CIZ1, CKAP2, CKAP2-DT, CKAP4, CKAP5, CKB, CKLF, CKLF-CMTM1, CKMT2-AS1, CKS1B,
CKS2, CLASP1, CLASP2, CLASRP, CLCF1, CLCN2, CLCN3, CLCN5, CLCN6, CLCN7, CLDN1, CLDN14-AS1, CLDN16, CLDN23, CLDN4, CLDN6, CLDN7, CLDND2, CLEC12A, CLEC16A, CLEC4A, CLEC4D, CLEC4E, CLEC7A, CLGN,
CLHC1, CLIC1, CLIC3, CLIC4, CLINT1, CLIP1, CLK1, CLK2, CLK3, CLK4, CLMB, CLN3, CLN5, CLN6, CLN8, CLN8-AS1, CLNS1A, CLOCK, CLP1, CLPB, CLPTM1, CLPTM1L, CLPX, CLSTN1, CLSTN3,
CLTA, CLTB, CLTC, CLTCL1, CLUH, CLUL1, CLYBL, CMAHP, CMAS, CMC2, CMC4, CMKLR2, CMPK1, CMPK2, CMTM3, CMTM4, CMTM6, CMTM8, CMTR1, CMTR2, CNBD2, CNDP2, CNEP1R1, CNGA1, CNGA3,
CNGA4, CNIH1, CNIH2, CNIH3, CNIH3-AS2, CNKSR3, CNN2, CNN3, CNNM2, CNNM3, CNOT10, CNOT12, CNOT2, CNOT6, CNOT6L, CNOT8, CNP, CNPPD1, CNR2, CNST, CNTLN, CNTNAP2, CNTRL, CNTROB, COA1,
COA4, COA5, COA7, COA8, COASY, COBLL1, COG1, COG2, COG7, COG8, COIL, COL16A1, COL19A1, COL1A1, COL27A1, COL6A4P1, COL7A1, COL9A2, COL9A3, COLGALT1, COLGALT2, COMMD1, COMMD10, COMMD2, COMMD3,
COMMD3-BMI1, COMMD4, COMMD6, COMMD7, COMMD9, COMT, COMTD1, COP1, COPA, COPB1, COPS2, COPS4, COPS5, COPS6, COPS7A, COPS7B, COPS8, COPS8-DT, COPS9, COPZ1, COQ10B, COQ2, COQ3, COQ4, COQ5,
COQ7, COQ7-DT, COQ8A, COQ8B, COQ9, CORO1A, CORO1B, CORO1C, CORO6, CORO7, CORO7-PAM16, COSMOC, COTL1, COX10, COX10-DT, COX16, COX18, COX19, COX20, COX4I1, COX5A, COX6A1, COX7A2, COX7A2L, COX8A,
COXFA4, COXFA4L2, CP, CPAP, CPB2-AS1, CPD, CPE, CPEB2, CPEB2-DT, CPEB3, CPEB4, CPED1, CPLANE2, CPLX2, CPM, CPNE1, CPNE2, CPNE3, CPNE4, CPNE5, CPNE8, CPOX, CPSF1, CPSF2, CPSF3,
CPSF4, CPSF4L, CPSF6, CPSF7, CPT1A, CPT2, CPTP, CPXM1, CRACD, CRACDL, CRACR2A, CRACR2B, CRADD, CRAMP1, CRAT, CRB3, CRBN, CRCP, CREB3, CREB3L3, CREB5, CREBBP, CREBL2, CREBRF, CREBZF,
CREG1, CRELD1, CREM, CRIP1, CRIP2, CRIPTO, CRK, CRKL, CRLF1, CRLF3, CRLS1, CROCCP2, CROCCP3, CRPPA-AS1, CRTC3, CRY2, CRYBB1, CRYBB2P1, CRYBG1, CRYBG3, CRYL1, CRYZ, CRYZL1, CRYZL2P, CRYZL2P-SEC16B,
CS, CSF1, CSF1R, CSF2RA, CSF2RB, CSF3R, CSGALNACT2, CSGALNACT2-DT, CSK, CSNK1A1, CSNK1D, CSNK1E, CSNK1G2, CSNK1G3, CSNK2A1, CSNK2A2, CSPP1, CSRNP1, CSRNP2, CSRP1, CSRP1-AS1, CST3, CST5, CST7, CSTA
